# regulation of hydrogen peroxide metabolic process

Organism: Xenopus tropicalis
Source: Gene Ontology annotations
Aspect: biological process
Evidence codes: IBA biological aspect of ancestor

Any process that modulates the frequency, rate or extent of the chemical reactions and pathways involving hydrogen peroxide.

Genes annotated directly (1):
- noxa1 (NADPH oxidase activator 1): involved in, IBA

Identifier: GO:0010310
Synonyms: regulation of hydrogen peroxide metabolism
Parent terms: is a regulation of reactive oxygen species metabolic process
Regulates: regulates hydrogen peroxide metabolic process
